# HP_INCREASED_CUP_TO_DISC_RATIO

Organism: Homo sapiens
Source: MSigDB 2026.2.Hs, Human Phenotype Ontology

Increased cup-to-disc ratio. An elevation in the ratio of the diameter of the cup of the optic disc to the total diameter of the disk. The optic disc has an orange-pink rim with a pale center (the cup) that does not contain neuroretinal tissue. An increase in this ratio therefore may indicate a decrease in the quantity of healthy neuroretinal cells. [https://orcid.org/0000-0002-0736-9199, PMID:23557744]

Members (9):
ASB10, CDH11, CLN3, COL18A1, CYP1B1, EFEMP1, MYOC, TEK, TRAPPC12

Exact source: HP:0012796
